# positive regulation of leukocyte proliferation

Organism: Gallus gallus
Source: Gene Ontology annotations
Aspect: biological process
Evidence codes: IBA biological aspect of ancestor; IEA electronic annotation

Any process that activates or increases the frequency, rate or extent of leukocyte proliferation.

Genes annotated directly (3):
- CSF2RB (colony stimulating factor 2 receptor beta common subunit): involved in, IBA
- JAK2 (Janus kinase 2): involved in, IEA
- CRCBL (cytokine receptor common subunit beta-like): involved in, IBA

Further genes annotated to more specific terms (44):
- A0A3Q2TUG5
- A0A8V0XN35
- A0A8V0YJ50
- ANXA1 (annexin A1)
- BCL2 (BCL2 apoptosis regulator)
- BCL6 (BCL6 transcription repressor)
- CD276 (CD276 molecule)
- CD28 (CD28 molecule)
- CD38 (CD38 molecule)
- CD3E (CD3 epsilon subunit of T-cell receptor complex)
- CD74 (CD74 molecule)
- CD81 (CD81 molecule)
- CLCF1 (cardiotrophin-like cytokine factor 1)
- EPHB2 (EPH receptor B2)
- FADD (Fas associated via death domain)
- FGF10 (fibroblast growth factor 10)
- HHLA2 (HHLA2 member of B7 family)
- IGF1 (insulin like growth factor 1)
- IGF2 (insulin like growth factor 2)
- IGFBP2 (insulin like growth factor binding protein 2)
- IL12A (interleukin 12A)
- IL12B (interleukin 12B)
- IL15 (interleukin 15)
- IL18 (interleukin 18)
- IL2RA (interleukin 2 receptor subunit alpha)
- IL6ST (interleukin 6 signal transducer)
- MIF (macrophage migration inhibitory factor)
- MSH6 (mutS homolog 6)
- NCK1 (NCK adaptor protein 1)
- NCKAP1L (NCK associated protein 1 like)
- NFATC2 (nuclear factor of activated T-cells 2)
- OCSTAMP (osteoclast stimulatory transmembrane protein)
- P01875
- PMS2 (PMS1 homolog 2, mismatch repair system component)
- PTPN22 (protein tyrosine phosphatase non-receptor type 22)
- PTPRC (protein tyrosine phosphatase, receptor type C)
- RASAL3 (RAS protein activator like 3)
- SASH3 (SAM and SH3 domain containing 3)
- SHH (sonic hedgehog)
- TFRC (transferrin receptor)
- TRAF6 (TNF receptor associated factor 6)
- TYK2 (tyrosine kinase 2)
- VAV3 (vav 3 guanine nucleotide exchange factor)
- ZNF335 (zinc finger protein 335)

Identifier: GO:0070665
Synonyms: up regulation of leukocyte proliferation; up-regulation of leukocyte proliferation; upregulation of leukocyte proliferation
Parent terms: is a positive regulation of cell population proliferation; is a regulation of leukocyte proliferation
Regulates: positively regulates leukocyte proliferation
Child terms with annotated genes: positive regulation of mononuclear cell proliferation (44); positive regulation of osteoclast proliferation (1)
